Streptococcus gordonii: curated Gene Ontology annotations
Source: UniProt-GOA
Evidence codes: IDA direct assay; IPI physical interaction

protein O-linked glycosylation (biological process, GO:0006493)
- gtfA (UDP-N-acetylglucosamine--peptide N-acetylglucosaminyltransferase GtfA subunit): involved in, IDA PMID:26884191

ABC-type manganese transporter activity (molecular function, GO:0015410)
- scaC (Manganese import ATP-binding protein ScaC): enables, IDA PMID:9440518

glycosyltransferase activity (molecular function, GO:0016757)
- gtfA: enables, IDA PMID:26884191

protein binding (molecular function, GO:0005515)
- asp3 (Accessory Sec system protein Asp3): enables, IPI with UniProtKB:Q939N5 PMID:21531800
- asp2 (Accessory Sec system protein Asp2): enables, IPI with UniProtKB:Q939N5 PMID:21531800
- gspB (Platelet binding protein GspB): enables, IPI with UniProtKB:Q9AET7 PMID:21531800; enables, IPI with UniProtKB:Q9AET8 PMID:21531800

protein N-acetylglucosaminyltransferase complex (cellular component, GO:0017122)
- gtfB (UDP-N-acetylglucosamine--peptide N-acetylglucosaminyltransferase stabilizing protein GtfB): part of, IDA PMID:26884191
- gtfA: part of, IDA PMID:26884191
